Organism: Homo sapiens
Source: Harmonizome dataset Tabula Sapiens Gene-Cell Associations
Set type: cell type
Association: gene-cell type associations by differential expression of gene across cell types
Measurement: gene expression by RNA-seq

Genes (100):
- SHCBP1 (SHC binding and spindle associated 1)
- KIF11 (kinesin family member 11)
- BUB1 (BUB1 mitotic checkpoint serine/threonine kinase)
- CDCA5 (cell division cycle associated 5)
- CCNA2 (cyclin A2)
- ESCO2 (establishment of sister chromatid cohesion N-acetyltransferase 2)
- NDC80 (NDC80 kinetochore complex component)
- ARHGAP11A (Rho GTPase activating protein 11A)
- MKI67 (marker of proliferation Ki-67)
- CLSPN (claspin)
- NUF2 (NUF2 component of NDC80 kinetochore complex)
- PHF19 (PHD finger protein 19)
- AURKB (aurora kinase B)
- NCAPG (non-SMC condensin I complex subunit G)
- HMMR (hyaluronan mediated motility receptor)
- DLGAP5 (DLG associated protein 5)
- CDCA8 (cell division cycle associated 8)
- GTSE1 (G2 and S-phase expressed 1)
- KIF14 (kinesin family member 14)
- EXO1 (exonuclease 1)
- RRM2 (ribonucleotide reductase regulatory subunit M2)
- CEP55 (centrosomal protein 55)
- NCAPH (non-SMC condensin I complex subunit H)
- PIF1 (PIF1 5'-to-3' DNA helicase)
- BIRC5 (baculoviral IAP repeat containing 5)
- CENPE (centromere protein E)
- PLK1 (polo like kinase 1)
- SKA1 (spindle and kinetochore associated complex subunit 1)
- CENPA (centromere protein A)
- IL5RA (interleukin 5 receptor subunit alpha)
- TPX2 (TPX2 microtubule nucleation factor)
- CEP128 (centrosomal protein 128)
- FEN1 (flap structure-specific endonuclease 1)
- TCF19 (transcription factor 19)
- MYBL2 (MYB proto-oncogene like 2)
- DDIAS (DNA damage induced apoptosis suppressor)
- ATAD5 (ATPase family AAA domain containing 5)
- KIF2C (kinesin family member 2C)
- BUB1B (BUB1 mitotic checkpoint serine/threonine kinase B)
- NUSAP1 (nucleolar and spindle associated protein 1)
- CDKN3 (cyclin dependent kinase inhibitor 3)
- XRCC2 (X-ray repair cross complementing 2)
- MAD2L1 (mitotic arrest deficient 2 like 1)
- RAD51 (RAD51 recombinase)
- MTFR2 (mitochondrial fission regulator 2)
- SMC4 (structural maintenance of chromosomes 4)
- E2F2 (E2F transcription factor 2)
- RUMY3 (RUMY family member 3)
- ASF1B (anti-silencing function 1B histone chaperone)
- FKBP11 (FKBP prolyl isomerase 11)
- MCM4 (minichromosome maintenance complex component 4)
- DNA2 (DNA replication helicase/nuclease 2)
- NCAPG2 (non-SMC condensin II complex subunit G2)
- TK1 (thymidine kinase 1)
- TOP2A (DNA topoisomerase II alpha)
- CDC6 (cell division cycle 6)
- SPC25 (SPC25 component of NDC80 kinetochore complex)
- CD38 (CD38 molecule)
- PARPBP (PARP1 binding protein)
- PLK4 (polo like kinase 4)
- MCM5 (minichromosome maintenance complex component 5)
- BRCA1 (BRCA1 DNA repair associated)
- TTK (TTK protein kinase)
- HPDL (4-hydroxyphenylpyruvate dioxygenase like)
- TRIP13 (thyroid hormone receptor interactor 13)
- ASPM (assembly factor for spindle microtubules)
- DEPDC1B (DEP domain containing 1B)
- CDC20 (cell division cycle 20)
- UHRF1 (ubiquitin like with PHD and ring finger domains 1)
- CDCA2 (cell division cycle associated 2)
- GINS2 (GINS complex subunit 2)
- MCM7 (minichromosome maintenance complex component 7)
- SDF2L1 (stromal cell derived factor 2 like 1)
- KIFC1 (kinesin family member C1)
- CHAC2 (ChaC glutathione specific gamma-glutamylcyclotransferase 2)
- CRYBA4 (crystallin beta A4)
- HSP90B1 (heat shock protein 90 beta family member 1)
- POLE2 (DNA polymerase epsilon 2, accessory subunit)
- FAM111B (FAM111 trypsin like peptidase B)
- SUB1 (SUB1 regulator of transcription)
- CDC45 (cell division cycle 45)
- SLAMF7 (SLAM family member 7)
- CDCA3 (cell division cycle associated 3)
- CCNB2 (cyclin B2)
- HJURP (Holliday junction recognition protein)
- CCNE1 (cyclin E1)
- KNTC1 (kinetochore associated 1)
- FBXO5 (F-box protein 5)
- NCAPD2 (non-SMC condensin I complex subunit D2)
- RECQL4 (RecQ like helicase 4)
- SKA3 (spindle and kinetochore associated complex subunit 3)
- UBE2J1 (ubiquitin conjugating enzyme E2 J1)
- WDR76 (WD repeat domain 76)
- CLPTM1L (CLPTM1 like)
- MCM10 (minichromosome maintenance 10 replication initiation factor)
- CENPU (centromere protein U)
- CHAF1A (chromatin assembly factor 1 subunit A)
- MZB1 (marginal zone B and B1 cell specific protein)
- KIF15 (kinesin family member 15)
- TNFRSF17 (TNF receptor superfamily member 17)

Gene set: Lymph_Node-plasma cell
plasma cell from lymph node associated with CL_0000786 (Tabula Sapiens)
